Transcription factor: ZNF713 (zinc finger protein 713)
Species: Homo sapiens
Database: ChEA3 tissue library, pancreas
Content: genes co-expressed with the factor in samples of this tissue

Co-expressed genes (300):
ZBTB8A, TMEM266, ZNF665, ZNF383, MRPS17P1, C2orf92, NANOG, FCAR, LRRC57, ZNF556, AC073065.3, TSPAN10, ZNF891, FAM227A, RP11-229P13.2, CFAP97D1, TCF23, GABPB2, AC156455.2, ZNF70, MORN3, ZNF814, C5AR2, CATSPER2, CEACAM22P,
MYCBPAP, ZNF169, SCAND2P, CTC-281F24.3, IGHVII-30-43, OR7D2, YWHAQP5, CRX, SLC26A8, ZNF793, CTD-2521M24.4, USHBP1, ODF2L, RILPL1, DNAAF1, ZNF829, AC110926.4, GPR82, HINFP, ZNF101, DFFB, MPV17L, TRIM73, AP4S1, IZUMO2,
CFAP74, SLC52A1, SPATA33, ABHD1, ZNF527, SPN, ZBTB8B, RP11-111M22.2, ZNF26, ZNF283, NRDE2, IL12RB1, PCDHGA8, TSLIG3C, IDO2, ZNF506, COLEC12, ZNF8, SLC35E3, AL353898.1, PDE6A, PAAF1, ZC3H12D, TMEM116, NPFFR1,
ATP1A4, FBXW10, ZNF7, ADGRD2, CA5A, ADIPOQ, C3orf62, ZNF785, NMNAT1, CYP1A2, XKR9, DRAXIN, TBC1D8B, NEK5, RPS6KA5, AC111200.2, TMEM52B, OPHN1, AF111168.1, SAG, NOPCHAP1, CCL16, RP11-44D5.1, CTC-539A10.7, PCBD2,
ZNF605, KCTD19, SFXN2, NUBPL, USP8, TAF8, ZNF716, GTF2IRD2, ADAMTSL3, RPAP2, CCDC122, KIAA1328, RPLP0P2, RAD51D, LA16C-431H6.6, XPNPEP3, SLC2A11, SEPTIN7P2, ZNF37BP, HYKK, ZNF347, CATSPERG, AP006285.1, AP006285.2, IL40,
DAND5, CYP4F8, PSPN, ARSG, LINC02210, CHST12, HERC2P5, BORCS8, P2RX7, ASB18, EFCAB11, ZNF765, KCNG4, RP11-286N22.8, POU5F2, SLC9A4, OPA3, TSEN2, FBXW12, HERC2P8, RP3-449O17.1, PCDHGA6, SPRYD4, RP11-454F8.2, GSG1,
PPP5D1P, RNF115, GK5, LRIG2, CASP16P, CLNK, SLC25A45, RP11-648O15.1, TMEM78, ZNF233, MIPOL1, MAPKAPK5, BLOC1S6, NIBAN3, LRMDA, TMEM212, KIF6, FAM221A, SLC36A2, PINLYP, PRR23C, INPP5B, TNFRSF9, MYLK3, MLANA,
N4BP2L2, LASP1NB, ZNF791, INTU, SCAI, HAMP, ZNF490, KPNA5, RP11-468E2.4, RNF222, RBM22P2, C4orf36, ASTN2, DMAC2L, SFT2D2, STAG3L2, SLFN12L, ZC3H8, LINC03042, RP11-124D2.7, ZNF382, RP11-252A24.2, RP11-570L14.1, FAM228B, TRIM52,
STRC, RP11-583F2.1, UBE2Q2P1, YIPF4, CCDC90B, RP11-644F5.10, AGO3, MRNIP, SRGAP1, PDZD7, DRC8, AMD1P4, CFLAR, CCDC30, RP11-58E21.1, ZSCAN30, FBXO15, CTB-159G17.3, ORC4, ATP9B, ASB3, ASPA, SLC60A2, ZNF440, EFHC1,
RP5-1198O20.5, PRSS27, ZNF611, ZNF674, GYG2P1, MROH7, TMEM45A, RP11-617J18.1, SULT1B1, IGHVII-20-3, LDHAL6CP, FRK, TCEANC2, DZANK1, CICP27, GPALPP1, CROCCP3, CRYBB2P1, EFCAB6, WNT9B, RP4-701O16.5, HERC2P9, IZUMO1, ACSF3, SLC71A3P,
STMND1, ZBTB3, MORC4, RHBG, AC017081.1, AC017081.3, ELMOD3, SMYD4, TRPV3, C1orf167, CA6, FBXO22, ZNF789, PLA2G2C, ADAM32, AL136097.1, DHODH, ZBTB25, AC004813.1, PEX26, SLC13A4, CLK3, LRRC2, PIGL, DNASE1,
TMEM106A, RP11-551L14.4, CENATAC, RP11-809N15.3, BCAS4, ZNF557, PLEKHD1, ZNF587, AC010287.1, ZNF37A, SLC51A, CCDC200, RP11-270M14.1, CYP3A43, SYT15, C2orf81, RP11-307A17.2, GUSBP2, ZNF345, LYPD5, AC074019.2, CCDC169, SPATA21, PRSS40A, CTC-479C5.12
